Transcription factor: ZSCAN31 (zinc finger and SCAN domain containing 31)
Species: Homo sapiens
Database: ChEA3 tissue library, all tissues
Content: genes co-expressed with the factor in samples of this tissue

Co-expressed genes (300):
OTOGL, PAX4, RP11-58A17.3, KL, PDHA1P1, ZNF90P2, BNIP3P27, BOLA2P3, RP11-16E18.1, MDH1B, RP11-9E13.4, FILIP1, MMP7, AC002056.3, AKR1B10P1, RP11-278L15.6, TM2D1, RP11-190G13.4, CIART, ABC7-481722F1.1, GJA9, ZHX1, SULT1E1, PFN1P3, RP11-460G11.2,
PRR5-ARHGAP8, S100A5, TMED6, ZNF709, ZNF16, TTC32, LYRM2, KCTD6, NAA20, PNPLA4, POLHP1, SUCLG1, PRELID3B, RP11-477E3.2, CNTN4, ZNF610, NOL4, PHKB, SCG5, DYNLT3, ZC3H14, SCGN, VPS50, SLC60A2, LAMTOR3,
CTD-2554C21.1, EMSY, SCGB2A1, PCSK2, STON2, ZBED8, P2RX6, CTD-2262B20.1, KLHL28, RP11-1084J3.3, CBR4, GPR19, COX7A2L, ARHGEF9, MRPL42, HERC2P9, PSMD14, SCFD1, ZNF165, TOGARAM1, CETN4P, SPAG16, CNOT7, MAGEH1, RP11-80I15.1,
TPT1P13, DCDC1, APIP, ZNF585A, ERICH5, HEPACAM2, CH17-124M20.1, FAM76A, ZNF774, TMED4, CCDC32, RP5-874C20.8, FDPSP4, ZNF91, KRASP1, SCG3, GCG, RP11-501C14.7, MEAF6, SHISAL2B, RP1-76C18.1, RP11-365D9.1, C11orf52, CERS5, VPS52,
RXYLT1, LIMCH1, NKX2-2, RP11-172F4.2, TMEM14A, FXYD2, USP2, RP11-382J24.2, HMGB1P39, PAK3, SLC25A53, RCOR3, C4orf36, ABC7-42418200C9.1, RP11-312J18.5, H3-3B, C2orf76, SGCZ, KIF3A, LCMT1, AP000619.5, KNOP1P4, ARFGEF3, OMA1, CEP97,
FBXO36, SKP1, FOXP2, NCMAP, ZNF182, CCDC7, RCHY1, ZKSCAN1, RP11-795F19.5, RBP4, LCLAT1, MUC5AC, CCNB1IP1, SLC30A8, MPV17, TTR, CFAP68, TSGA10, ZNF879, ANKRD30BP2, TM4SF4, ZSCAN12, TOM1L1, CHP1, SSR4,
SCAPER, DDIAS, DYNC2LI1, CLCN3, GUCY1A1, SLC16A12, RP11-161H23.8, OLA1P3, RP11-62J1.3, HSP90B2P, BSPRY, THUMPD1, DNM1P51, MAGI2, ZNF695, BCL10, HIBCH, MYCBPAP, FAR2P3, ZNF483, CNEP1R1, ABCA11P, PMS1, RP11-262H14.11, TOR1AIP2,
SMIM22, PGAP4, LIN7C, COMMD3, CSTPP1, PPY, MOB1B, PTPN3, GSTO2, SCML2P1, BRAP, EGR1, ZC3H11B, QPCT, KCNJ11, PMS2P6, PCDHGA1, EFCAB5, PACRGL, VAPA, AC024060.1, CNTNAP5, ZNF701, CTD-2224J9.8, PER2,
PAAF1, FFAR1, NEK3, RP11-231P20.6, YWHAQP5, NEUROD1, HTR7P1, GLUD1P3, MYO5C, CYSTM1, COA3, CHGB, ZNF665, COX18, TEX35, KIAA0319, LHFPL5, ANKEF1, NYAP2, TRMT13, INO80C, TSPYL1, FYB2, METTL3, TENT5A,
DNM1P34, ZMYND12, CHMP4C, HECTD2, AC007899.3, RAB6C, C12orf60, PER3, RP11-33B1.1, RP11-452D2.2, TSPAN31, CYP39A1, SNX27, TUSC3, COX7BP1, HMGCLL1, ETV1, NKX6-1, MTCO1P1, DMRT2, PPP2R3C, FFAR4, TCF23, HSDL1, SEC22B,
NDE1P2, EPM2AIP1, NAPEPLD, TSPYL3, PTS, ZNF682, C2orf15, DCTN6, RIC3, DPY19L2, MFSD8, AMZ2P1, RP11-204M4.2, PIBF1, SACK1F, PFN1P8, RP11-573M3.3, CNOT4, PHOSPHO2, ZNF214, RBM41, TMEM59, EFHC1, RP13-254B10.1, SCOC,
RP11-59H7.1, AKR1B15, MEIOC, COMMD2, FAM47E, XX-CR54.1, DSTNP1, MPC2, ZNF433, HSF5, RPL32P3, SUGT1P3, RIN2, RP11-568K15.1, G6PC2, RP11-1021N1.1, ATP6V0E2, ZNF771, MCEE, BTF3L4, FAM47E-STBD1, MARK1, LRRC49, GTF2IRD2, RBM7
